Organism: Homo sapiens
Source: Enrichr library TISSUES Curated 2025
Set type: genes or proteins expressed in a tissue or cell type
Resource: https://tissues.jensenlab.org/Search

Genes (90):
- UBR7 (ubiquitin protein ligase E3 component n-recognin 7)
- DXO (decapping exoribonuclease)
- PXMP2 (peroxisomal membrane protein 2)
- CTPS2 (CTP synthase 2)
- ANO2 (anoctamin 2)
- RBP3 (retinol binding protein 3)
- SPC24 (SPC24 component of NDC80 kinetochore complex)
- CARD9 (caspase recruitment domain family member 9)
- UNC119 (unc-119 lipid binding chaperone)
- DNAJB11 (DnaJ heat shock protein family (Hsp40) member B11)
- CDK5RAP1 (CDK5RAP1 mitochondrial tRNA methylthiotransferase)
- CAMKV (CaM kinase like vesicle associated)
- DDX1 (DEAD-box helicase 1)
- GALNT14 (polypeptide N-acetylgalactosaminyltransferase 14)
- METTL2B (methyltransferase 2B, tRNA N3-cytidine)
- MOAP1 (modulator of apoptosis 1)
- TMEM145 (transmembrane protein 145)
- MMD2 (monocyte to macrophage differentiation associated 2)
- DCLRE1B (DNA cross-link repair 1B)
- TPD52L2 (TPD52 like 2)
- ZCCHC17 (zinc finger CCHC-type containing 17)
- CUEDC2 (CUE domain containing 2)
- SLC4A11 (solute carrier family 4 member 11)
- RELT (RELT TNF receptor)
- PRDM2 (PR/SET domain 2)
- HM13 (histocompatibility minor 13)
- EGLN3 (egl-9 family hypoxia inducible factor 3)
- UBE2Z (ubiquitin conjugating enzyme E2 Z)
- CCDC28B (coiled-coil domain containing 28B)
- GPBP1 (GC-rich promoter binding protein 1)
- ANGPTL7 (angiopoietin like 7)
- PHLPP1 (PH domain and leucine rich repeat protein phosphatase 1)
- VCPKMT (valosin containing protein lysine methyltransferase)
- FABP12 (fatty acid binding protein 12)
- CAMSAP3 (calmodulin regulated spectrin associated protein family member 3)
- KIF4A (kinesin family member 4A)
- TRIM24 (tripartite motif containing 24)
- AHCTF1 (AT-hook containing transcription factor 1)
- PCLAF (PCNA clamp associated factor)
- EPB41L5 (erythrocyte membrane protein band 4.1 like 5)
- YY1AP1 (YY1 associated protein 1)
- GEMIN7 (gem nuclear organelle associated protein 7)
- GOLGB1 (golgin B1)
- ZNF195 (zinc finger protein 195)
- DCD (dermcidin)
- PROM1 (prominin 1)
- CDKN3 (cyclin dependent kinase inhibitor 3)
- PTBP2 (polypyrimidine tract binding protein 2)
- POC1A (POC1 centriolar protein A)
- KHSRP (KH-type splicing regulatory protein)
- STRBP (spermatid perinuclear RNA binding protein)
- CEP85 (centrosomal protein 85)
- ATP5F1A (ATP synthase F1 subunit alpha)
- CCDC25 (coiled-coil domain containing 25)
- AFG1L (AFG1 like ATPase)
- PIGQ (phosphatidylinositol glycan anchor biosynthesis class Q)
- AIPL1 (AIP like 1 HSP90 co-chaperone)
- RTBDN (retbindin)
- CWF19L1 (CWF19 like cell cycle control factor 1)
- ABCC6 (ATP binding cassette subfamily C member 6)
- CHD6 (chromodomain helicase DNA binding protein 6)
- ZNF74 (zinc finger protein 74)
- PPP1R3B (protein phosphatase 1 regulatory subunit 3B)
- ZNF124 (zinc finger protein 124)
- NT5DC2 (5'-nucleotidase domain containing 2)
- RAX (retina and anterior neural fold homeobox)
- PRPF31 (pre-mRNA processing factor 31)
- AACS (acetoacetyl-CoA synthetase)
- TRAF4 (TNF receptor associated factor 4)
- SETX (senataxin)
- NR2E3 (nuclear receptor subfamily 2 group E member 3)
- TBC1D24 (TBC1 domain family member 24)
- NRL (neural retina leucine zipper)
- LAPTM4B (lysosomal protein transmembrane 4 beta)
- PACC1 (proton activated chloride channel 1)
- SCG3 (secretogranin III)
- TYW5 (tRNA-yW synthesizing protein 5)
- PHAX (phosphorylated adaptor for RNA export)
- XPO5 (exportin 5)
- CEP83 (centrosomal protein 83)
- TEDC2 (tubulin epsilon and delta complex 2)
- TFPT (TCF3 fusion partner)
- CDHR1 (cadherin related family member 1)
- PIGBOS1 (PIGB opposite strand 1)
- CELF3 (CUGBP Elav-like family member 3)
- ALPK3 (alpha kinase 3)
- GSG1 (germ cell associated 1)
- CCNDBP1 (cyclin D1 binding protein 1)
- APH1A (aph-1A gamma-secretase subunit)
- PTPRF (protein tyrosine phosphatase receptor type F)

Gene list: EYE CANCER CELL
